# Chaotic atrial tachycardia

Organism: Homo sapiens
Source: Enrichr library Rare Diseases AutoRIF Gene Lists
Set type: genes associated with a disease
Resource: https://amp.pharm.mssm.edu/geneshot/

Genes (9):
- APCS (amyloid P component, serum)
- ATR (ATR checkpoint kinase)
- BRAF (B-Raf proto-oncogene, serine/threonine kinase)
- HRAS (HRas proto-oncogene, GTPase)
- MAL (mal, T cell differentiation protein (MAL blood group))
- MARS1 (methionyl-tRNA synthetase 1)
- NAV1 (neuron navigator 1)
- NODAL (nodal growth differentiation factor)
- SCN5A (sodium voltage-gated channel alpha subunit 5)
